Set: Hereditary X-Linked Recessive Spastic Paraplegia
Species: Homo sapiens
Database: Harmonizome dataset DisGeNET Gene-Disease Associations
Link: https://www.disgenet.org/browser/0/1/0/C0751604
Set type: disease
Association: gene-disease associations curated from genetic association studies
Measurement: genetic association by data aggregation from genome-wide association and other genetic association studies

Genes (10):
- CYP7B1 (cytochrome P450 family 7 subfamily B member 1)
- GJC2 (gap junction protein gamma 2)
- PDXP (pyridoxal phosphatase)
- PLP1 (proteolipid protein 1)
- PNPLA6 (patatin like domain 6, lysophospholipase)
- PQBP1 (polyglutamine binding protein 1)
- PRDX5 (peroxiredoxin 5)
- PTHLH (parathyroid hormone like hormone)
- RNF6 (ring finger protein 6)
- TECPR2 (tectonin beta-propeller repeat containing 2)
